Disease: lymphoplasmacytic lymphoma
Species: Caenorhabditis elegans
Database: Alliance of Genome Resources disease annotations
Description: A B-cell lymphoma characterized by the accumulation of monoclonal cells in the bone marrow and peripheral lymphoid tissues, and associated with the production of serum immunoglobulin M (IgM) monoclonal protein.
Identifier: DOID:0060901
Synonyms: familial Waldenstrom's macroglobulinaemia; familial Waldenstrom macroglobulinaemia; familial Waldenstrom macroglobulinemia; familial Waldenstroms macroglobulinaemia; immunocytoma; lymphoplasmacytic lymphoma with IgM gammopathy
Parent terms: is a lymphoproliferative syndrome; is a vascular hemostatic disease; is a plasma cell neoplasm; is a B-cell lymphoma; is a Paraproteinemias; is a macroglobulinemia
Evidence codes: IEA electronic annotation

Associated genes (3):
- gpx-3 (Glutathione peroxidase 3): marker via orthology, IEA based on GPX3 (Hsa)
- gpx-4 (Glutathione peroxidase): marker via orthology, IEA based on GPX3 (Hsa)
- gpx-5 (Glutathione peroxidase): marker via orthology, IEA based on GPX3 (Hsa)
